Organism: Macaca mulatta
Source: Gene Ontology annotations
Aspect: biological process
Evidence codes: IBA biological aspect of ancestor

Genes annotated directly: involved in, IBA (4):
NKIRAS1 NKIRAS2 RALGAPA2 RALGAPB

GO term: Ral protein signal transduction
An intracellular signaling cassette in which a small monomeric GTPase of the RaI subfamily relays a signal.
Identifier: GO:0032484
Parent terms: is a small GTPase-mediated signal transduction
